tyrosine-tRNA ligase activity (GO:0004831)
Homo sapiens, miEAA, GO Annotations indirect mature

microRNAs (83):
- hsa-let-7f-5p
- hsa-miR-1193
- hsa-miR-1200
- hsa-miR-1245b-3p
- hsa-miR-1262
- hsa-miR-129-5p
- hsa-miR-143-3p
- hsa-miR-149-5p
- hsa-miR-155-5p
- hsa-miR-16-5p
- hsa-miR-186-5p
- hsa-miR-193b-3p
- hsa-miR-194-3p
- hsa-miR-2115-5p
- hsa-miR-224-3p
- hsa-miR-3134
- hsa-miR-3136-5p
- hsa-miR-3154
- hsa-miR-3165
- hsa-miR-3179
- hsa-miR-3185
- hsa-miR-3190-3p
- hsa-miR-3672
- hsa-miR-3680-5p
- hsa-miR-423-5p
- hsa-miR-425-5p
- hsa-miR-432-3p
- hsa-miR-4324
- hsa-miR-4434
- hsa-miR-4439
- hsa-miR-4450
- hsa-miR-4468
- hsa-miR-4494
- hsa-miR-4499
- hsa-miR-4506
- hsa-miR-4513
- hsa-miR-4516
- hsa-miR-4524a-3p
- hsa-miR-4531
- hsa-miR-4534
- hsa-miR-4645-3p
- hsa-miR-4694-3p
- hsa-miR-4701-3p
- hsa-miR-4708-5p
- hsa-miR-4709-3p
- hsa-miR-4770
- hsa-miR-4771
- hsa-miR-4797-5p
- hsa-miR-4802-5p
- hsa-miR-4999-3p
- hsa-miR-516a-3p
- hsa-miR-516b-3p
- hsa-miR-522-3p
- hsa-miR-532-5p
- hsa-miR-544b
- hsa-miR-555
- hsa-miR-5585-5p
- hsa-miR-5693
- hsa-miR-5703
- hsa-miR-6077
- hsa-miR-6081
- hsa-miR-6088
- hsa-miR-6514-5p
- hsa-miR-6736-5p
- hsa-miR-6745
- hsa-miR-6761-5p
- hsa-miR-6774-3p
- hsa-miR-6794-3p
- hsa-miR-6795-5p
- hsa-miR-6855-3p
- hsa-miR-6857-3p
- hsa-miR-6857-5p
- hsa-miR-6864-3p
- hsa-miR-6880-5p
- hsa-miR-6887-5p
- hsa-miR-7-5p
- hsa-miR-7162-5p
- hsa-miR-8055
- hsa-miR-8071
- hsa-miR-8082
- hsa-miR-877-3p
- hsa-miR-922
- hsa-miR-943
